regulation of cytosolic calcium ion concentration
Homo sapiens, miEAA, miRPathDB GO Biological process mature

microRNAs (8):
hsa-miR-1-3p, hsa-miR-125a-5p, hsa-miR-126-3p, hsa-miR-196b-5p, hsa-miR-200c-3p, hsa-miR-206, hsa-miR-451a, hsa-miR-4670-5p
